Organism: Homo sapiens
Source: Biocyc, Enrichment Map gene sets

Genes (3):
- DHODH (dihydroorotate dehydrogenase (quinone))
- CAD (carbamoyl-phosphate synthetase 2, aspartate transcarbamylase, and dihydroorotase)
- UMPS (uridine monophosphate synthetase)

Pathway: UMP biosynthesis
Identifier: PWY-5686
